biotin import across plasma membrane
Sus scrofa, Gene Ontology annotations

The directed movement of biotin from outside of a cell, across the plasma membrane and into the cytosol.

Identifier: GO:1905135
Synonyms: biotin import into cell
Parent terms: is a biotin transport; is a vitamin transmembrane transport; is a import across plasma membrane; is a carboxylic acid transmembrane transport
Aspect: biological process
Evidence codes: IEA electronic annotation

Genes annotated directly (2):
- SLC27A1 (solute carrier family 27 member 1): involved in, IEA
- SLC5A6 (solute carrier family 5 member 6): involved in, IEA
